Organism: Mus musculus
Source: miEAA, NPInter precursor

microRNAs (2):
mmu-mir-222, mmu-mir-375

microRNA set: NONMMUG018057
